microRNA set: EFNA1
Species: Homo sapiens
Database: miEAA, NPInter mature

microRNAs (50):
hsa-miR-4254 hsa-miR-1244 hsa-miR-664a-3p hsa-miR-452-3p hsa-miR-1284 hsa-miR-4267 hsa-miR-612 hsa-miR-149-3p hsa-miR-223-3p hsa-miR-548g-3p hsa-miR-544b hsa-miR-101-3p hsa-miR-3126-3p hsa-miR-187-3p hsa-miR-942-5p hsa-miR-3188 hsa-miR-891b hsa-miR-1285-3p hsa-miR-1291 hsa-miR-18a-3p hsa-miR-411-3p hsa-miR-663b hsa-miR-145-3p hsa-miR-379-3p hsa-miR-30c-2-3p
hsa-miR-508-3p hsa-miR-510-5p hsa-miR-1283 hsa-miR-431-3p hsa-miR-3163 hsa-miR-2115-3p hsa-miR-1913 hsa-miR-326 hsa-miR-766-3p hsa-miR-3192-5p hsa-miR-3150a-3p hsa-miR-3074-3p hsa-miR-3120-3p hsa-miR-194-3p hsa-miR-486-3p hsa-miR-4306 hsa-miR-455-3p hsa-miR-324-3p hsa-miR-30c-1-3p hsa-miR-340-3p hsa-miR-185-3p hsa-miR-4297 hsa-miR-4287 hsa-miR-548x-3p hsa-miR-425-3p
